mitochondrial mRNA 3'-end processing
Mus musculus, Gene Ontology annotations

Any process involved in forming the mature 3' end of an mRNA molecule that derives from the mitochondrial genome.

Identifier: GO:0090616
Parent terms: is a mitochondrial RNA 3'-end processing; is a mRNA 3'-end processing; is a mitochondrial mRNA processing
Aspect: biological process
Evidence codes: IBA biological aspect of ancestor; IMP mutant phenotype

Genes annotated directly (2):
- Angel1 (angel homolog 1): involved in, IBA
- Angel2 (angel homolog 2): involved in, IMP PMID:36180430; IBA
